Organism: Xenopus laevis
Source: Alliance of Genome Resources disease annotations
Evidence codes: IEA electronic annotation

Associated genes (122):
- angpt1.L (angiopoietin 1 L homeolog): marker via orthology, IEA based on ANGPT1 (Hsa)
- angpt1.S (angiopoietin 1 S homeolog): marker via orthology, IEA based on ANGPT1 (Hsa)
- apc.L (adenomatous polyposis coli L homeolog): implicated via orthology, IEA based on APC (Hsa)
- apc.S (adenomatous polyposis coli S homeolog): implicated via orthology, IEA based on APC (Hsa)
- apoa1.L (apolipoprotein A-I L homeolog): marker via orthology, IEA based on APOA1 (Hsa)
- apoa1.S (apolipoprotein A-I S homeolog): marker via orthology, IEA based on APOA1 (Hsa)
- areg.L (Amphiregulin L homeolog): marker via orthology, IEA based on AREG (Hsa)
- areg.S (Amphiregulin S homeolog): marker via orthology, IEA based on AREG (Hsa)
- bcl2.L (B-cell CLL/lymphoma 2 L homeolog): implicated via orthology, IEA based on BCL2 (Hsa)
- bcl2.S (B-cell CLL/lymphoma 2 S homeolog): implicated via orthology, IEA based on BCL2 (Hsa)
- birc5.L (baculoviral IAP repeat containing 5 L homeolog): marker via orthology, IEA based on BIRC5 (Hsa)
- birc5.S (baculoviral IAP repeat containing 5 S homeolog): marker via orthology, IEA based on BIRC5 (Hsa)
- birc5l.L (baculoviral IAP repeat-containing 5 like L homeolog): marker via orthology, IEA based on BIRC5 (Hsa)
- birc5l.S (baculoviral IAP repeat-containing 5 like S homeolog): marker via orthology, IEA based on BIRC5 (Hsa)
- brd4.L (bromodomain containing 4 L homeolog): marker via orthology, IEA based on BRD4 (Hsa)
- brd4.S (bromodomain containing 4 S homeolog): marker via orthology, IEA based on BRD4 (Hsa)
- bsg.L (basigin (Ok blood group) L homeolog): marker via orthology, IEA based on BSG (Hsa)
- bsg.S (basigin (Ok blood group) S homeolog): marker via orthology, IEA based on BSG (Hsa)
- casp3.2.L (caspase 3, gene 2 L homeolog): marker via orthology, IEA based on CASP3 (Hsa)
- casp3.2.S (caspase 3, gene 2 S homeolog): marker via orthology, IEA based on CASP3 (Hsa)
- casp3.L (caspase 3, gene 1 L homeolog): marker via orthology, IEA based on CASP3 (Hsa)
- cav1.L (caveolin 1 L homeolog): marker via orthology, IEA based on CAV1 (Hsa)
- cav1.S (caveolin 1 S homeolog): marker via orthology, IEA based on CAV1 (Hsa)
- cbx7.L (chromobox 7 L homeolog): marker via orthology, IEA based on CBX7 (Hsa)
- cbx7.S (chromobox 7 S homeolog): marker via orthology, IEA based on CBX7 (Hsa)
- ccnd1.L (cyclin D1 L homeolog): marker via orthology, IEA based on CCND1 (Hsa)
- ccnd1.S (cyclin D1 S homeolog): marker via orthology, IEA based on CCND1 (Hsa)
- ccnd2.L (cyclin D2 L homeolog): implicated via orthology, IEA based on CCND2 (Hsa)
- ccnd2.S (cyclin D2 S homeolog): implicated via orthology, IEA based on CCND2 (Hsa)
- cd44.L (CD44 molecule (IN blood group) L homeolog): implicated via orthology, IEA based on CD44 (Hsa)
- cd44.S (CD44 molecule (IN blood group) S homeolog): implicated via orthology, IEA based on CD44 (Hsa)
- cd82.L (CD82 molecule L homeolog): marker via orthology, IEA based on CD82 (Hsa)
- cd82.S (CD82 molecule S homeolog): marker via orthology, IEA based on CD82 (Hsa)
- cd9.S (CD9 protein S homeolog): marker via orthology, IEA based on CD9 (Hsa)
- cdk1.L (cyclin-dependent kinase 1 L homeolog): marker via orthology, IEA based on CDK1 (Hsa)
- cdk1.S (cyclin-dependent kinase 1 S homeolog): marker via orthology, IEA based on CDK1 (Hsa)
- cdk4.S (cyclin-dependent kinase 4 S homeolog): marker via orthology, IEA based on CDK4 (Hsa)
- cdkn2b.L (cyclin-dependent kinase inhibitor 2B L homeolog): marker via orthology, IEA based on CDKN2B (Hsa)
- cdkn2b.S (cyclin-dependent kinase inhibitor 2B S homeolog): marker via orthology, IEA based on CDKN2B (Hsa)
- ctnna1.L (catenin alpha 1 L homeolog): marker via orthology, IEA based on CTNNA1 (Hsa)
- ctnna1.S (catenin alpha 1 S homeolog): marker via orthology, IEA based on CTNNA1 (Hsa)
- ctnnb1.L (catenin beta 1 L homeolog): marker via orthology, IEA based on CTNNB1 (Hsa)
- ctnnb1.S (catenin beta 1 S homeolog): marker via orthology, IEA based on CTNNB1 (Hsa)
- ctsb.L (cathepsin B L homeolog): marker via orthology, IEA based on CTSB (Hsa)
- ctsb.S (cathepsin B S homeolog): marker via orthology, IEA based on CTSB (Hsa)
- ctsh.L (cathepsin H L homeolog): marker via orthology, IEA based on CTSH (Hsa)
- daxx.L (death-associated protein 6 L homeolog): marker via orthology, IEA based on DAXX (Hsa)
- egfr.L (epidermal growth factor receptor L homeolog): marker via orthology, IEA based on EGFR (Hsa)
- egfr.S (epidermal growth factor receptor S homeolog): marker via orthology, IEA based on EGFR (Hsa)
- erbb2.L (erb-b2 receptor tyrosine kinase 2 L homeolog): marker via orthology, IEA based on ERBB2 (Hsa)
- erbb2.S (erb-b2 receptor tyrosine kinase 2 S homeolog): marker via orthology, IEA based on ERBB2 (Hsa)
- erbb3.L (erb-b2 receptor tyrosine kinase 3 L homeolog): marker via orthology, IEA based on ERBB3 (Hsa)
- erbb3.S (erb-b2 receptor tyrosine kinase 3 S homeolog): marker via orthology, IEA based on ERBB3 (Hsa)
- erbb4.L (erb-b2 receptor tyrosine kinase 4 L homeolog): marker via orthology, IEA based on ERBB4 (Hsa)
- erbb4.S (erb-b2 receptor tyrosine kinase 4 S homeolog): marker via orthology, IEA based on ERBB4 (Hsa)
- fas.S (Fas cell surface death receptor S homeolog): marker via orthology, IEA based on FAS (Hsa)
- faslg.L (Fas ligand L homeolog): marker via orthology, IEA based on FASLG (Hsa)
- faslg.S (Fas ligand S homeolog): marker via orthology, IEA based on FASLG (Hsa)
- fgf1.L (fibroblast growth factor 1 L homeolog): marker via orthology, IEA based on FGF1 (Hsa)
- fgf1.S (fibroblast growth factor 1 S homeolog): marker via orthology, IEA based on FGF1 (Hsa)
- fgf2.L (fibroblast growth factor 2 L homeolog): marker via orthology, IEA based on FGF2 (Hsa)
- fgf2.S (fibroblast growth factor 2 S homeolog): marker via orthology, IEA based on FGF2 (Hsa)
- fgfr2.L (fibroblast growth factor receptor 2 L homeolog): marker via orthology, IEA based on FGFR2 (Hsa)
- fgfr2.S (fibroblast growth factor receptor 2 S homeolog): marker via orthology, IEA based on FGFR2 (Hsa)
- fgfr3.L (fibroblast growth factor receptor 3 (achondroplasia, thanatophoric dwarfism) L homeolog): implicated via orthology, IEA based on FGFR3 (Hsa)
- fgfr3.S (fibroblast growth factor receptor 3 (achondroplasia, thanatophoric dwarfism) S homeolog): implicated via orthology, IEA based on FGFR3 (Hsa)
- gstm1.S (glutathione S-transferase mu 1 S homeolog): marker via orthology, IEA based on GSTM1 (Hsa) | implicated via orthology, IEA based on GSTM1 (Hsa)
- gstt1.L (glutathione S-transferase theta 1 L homeolog): marker via orthology, IEA based on GSTT1 (Hsa)
- hras.L (HRas proto-oncogene, GTPase L homeolog): implicated via orthology, IEA based on HRAS (Hsa)
- kdr.L (kinase insert domain receptor L homeolog): marker via orthology, IEA based on KDR (Hsa)
- kdr.S (kinase insert domain receptor S homeolog): marker via orthology, IEA based on KDR (Hsa)
- kiss1.S (kisspeptin S homeolog): marker via orthology, IEA based on KISS1 (Hsa)
- kiss1r.L (KISS1 receptor L homeolog): marker via orthology, IEA based on KISS1R (Hsa)
- kiss1r.S (KISS1 receptor S homeolog): marker via orthology, IEA based on KISS1R (Hsa)
- krasl.L (KRAS proto-oncogene, GTPase like L homeolog): marker via orthology, IEA based on KRAS (Hsa)
- krasl.S (KRAS proto-oncogene, GTPase like S homeolog): marker via orthology, IEA based on KRAS (Hsa)
- mmp14.L (matrix metallopeptidase 14 L homeolog): marker via orthology, IEA based on MMP14 (Hsa)
- mmp14.S (matrix metallopeptidase 14 S homeolog): marker via orthology, IEA based on MMP14 (Hsa)
- mmp15.L (matrix metallopeptidase 15 L homeolog): marker via orthology, IEA based on MMP15 (Hsa)
- mmp15.S (matrix metallopeptidase 15 S homeolog): marker via orthology, IEA based on MMP15 (Hsa)
- mmp2.S (matrix metallopeptidase 2 S homeolog): marker via orthology, IEA based on MMP2 (Hsa)
- msh2.L (mutS homolog 2 L homeolog): implicated via orthology, IEA based on MSH2 (Hsa)
- mthfr.L (methylenetetrahydrofolate reductase (NAD(P)H) L homeolog): implicated via orthology, IEA based on MTHFR (Hsa)
- mthfr.S (methylenetetrahydrofolate reductase (NAD(P)H) S homeolog): implicated via orthology, IEA based on MTHFR (Hsa)
- nras.L (neuroblastoma RAS viral (v-ras) oncogene homolog L homeolog): marker via orthology, IEA based on NRAS (Hsa)
- ogg1.L (8-oxoguanine DNA glycosylase L homeolog): implicated via orthology, IEA based on OGG1 (Hsa)
- pak1.L (p21 protein (Cdc42/Rac)-activated kinase 1 L homeolog): marker via orthology, IEA based on PAK1 (Hsa)
- pak1.S (p21 protein (Cdc42/Rac)-activated kinase 1 S homeolog): marker via orthology, IEA based on PAK1 (Hsa)
- phb1.L (prohibitin 1 L homeolog): marker via orthology, IEA based on PHB1 (Hsa)
- phb1.S (prohibitin 1 S homeolog): marker via orthology, IEA based on PHB1 (Hsa)
- ptges.L (prostaglandin E synthase L homeolog): marker via orthology, IEA based on PTGES (Hsa)
- ptges.S (prostaglandin E synthase S homeolog): marker via orthology, IEA based on PTGES (Hsa)
- ptgs2.L (prostaglandin-endoperoxide synthase 2 L homeolog): marker via orthology, IEA based on PTGS2 (Hsa)
- ptgs2.S (prostaglandin-endoperoxide synthase 2S homeolog): marker via orthology, IEA based on PTGS2 (Hsa)
- rad50.L (RAD50 homolog, double strand break repair protein L homeolog): implicated via orthology, IEA based on RAD50 (Hsa)
- rad50.S (RAD50 homolog, double strand break repair protein S homeolog): implicated via orthology, IEA based on RAD50 (Hsa)
- rassf1.L (Ras association domain family member 1 L homeolog): implicated via orthology, IEA based on RASSF1 (Hsa)
- rassf1.S (Ras association domain family member 1 S homeolog): implicated via orthology, IEA based on RASSF1 (Hsa)
- rel.L (v-rel avian reticuloendotheliosis viral oncogene homolog L homeolog): marker via orthology, IEA based on REL (Hsa)
- rel.S (v-rel avian reticuloendotheliosis viral oncogene homolog S homeolog): marker via orthology, IEA based on REL (Hsa)
- relb.L (v-rel avian reticuloendotheliosis viral oncogene homolog B L homeolog): marker via orthology, IEA based on RELB (Hsa)
- relb.S (v-rel avian reticuloendotheliosis viral oncogene homolog B S homeolog): marker via orthology, IEA based on RELB (Hsa)
- skp2.L (S-phase kinase-associated protein 2, E3 ubiquitin protein ligase L homeolog): marker via orthology, IEA based on SKP2 (Hsa)
- smad10.L (SMAD family member 10 L homeolog): marker via orthology, IEA based on SMAD4 (Hsa)
- smad10.S (SMAD family member 10 S homeolog): marker via orthology, IEA based on SMAD4 (Hsa)
- smad4.L (SMAD family member 4 L homeolog): marker via orthology, IEA based on SMAD4 (Hsa)
- smad4.S (SMAD family member 4 S homeolog): marker via orthology, IEA based on SMAD4 (Hsa)
- sox2.L (SRY-box 2 L homeolog): marker via orthology, IEA based on SOX2 (Hsa)
- sox2.S (SRY-box 2 S homeolog): marker via orthology, IEA based on SOX2 (Hsa)
- tert.L (telomerase reverse transcriptase L homeolog): marker via orthology, IEA based on TERT (Hsa)
- timp2.L (TIMP metallopeptidase inhibitor 2 L homeolog): marker via orthology, IEA based on TIMP2 (Hsa)
- timp2.S (TIMP metallopeptidase inhibitor 2 S homeolog): marker via orthology, IEA based on TIMP2 (Hsa)
- tp53.L (tumor protein p53 L homeolog): marker via orthology, IEA based on TP53 (Hsa)
- tp53.S (tumor protein p53 S homeolog): marker via orthology, IEA based on TP53 (Hsa)
- tp63.L (tumor protein p63 L homeolog): implicated via orthology, IEA based on TP63 (Hsa)
- tp63.S (tumor protein p63 S homeolog): implicated via orthology, IEA based on TP63 (Hsa)
- tp73.L (tumor protein p73 L homeolog): marker via orthology, IEA based on TP73 (Hsa)
- tp73.S (tumor protein p73 S homeolog): marker via orthology, IEA based on TP73 (Hsa)
- tymp.L (thymidine phosphorylase L homeolog): implicated via orthology, IEA based on TYMP (Hsa)
- xpo5.S (exportin 5 S homeolog): marker via orthology, IEA based on XPO5 (Hsa)
- xrcc1.L (X-ray repair complementing defective repair in Chinese hamster cells 1 L homeolog): implicated via orthology, IEA based on XRCC1 (Hsa)
- xrcc1.S (X-ray repair complementing defective repair in Chinese hamster cells 1 S homeolog): implicated via orthology, IEA based on XRCC1 (Hsa)

Further genes annotated to more specific terms (4):
- ca2.L (carbonic anhydrase 2 L homeolog)
- ca2.S (carbonic anhydrase 2 S homeolog)
- kdm6a.L (lysine demethylase 6A L homeolog)
- kdm6a.S (lysine demethylase 6A S homeolog)

Disease: transitional cell carcinoma
A carcinoma that derives from transitional epithelial cells.
Identifier: DOID:2671
Synonyms: TCC; transitional carcinoma; transitional cell carcinomas; transitional cell tumor; urothelial carcinoma; urothelial cell carcinoma
Parent terms: is a carcinoma; is a Urologic Neoplasms
Child terms with annotated genes: bladder urothelial carcinoma (6)
